Gene list: Biliary hypoplasia
Species: Homo sapiens
Database: Enrichr library Rare Diseases GeneRIF Gene Lists
Set type: genes associated with a disease
Resource: https://www.ncbi.nlm.nih.gov/gene/about-generif

Genes (37):
ABCB4 ACTG2 ATP7B BBS10 BRAF CC2D2A CCND1 CD44 CDH1 CDK4 CDKN2A CFC1 CFTR CTLA4 CTNNB1 H3-4 HGF HLA-A HLA-DRB1 HNF1B JAG1 KPNA2 KRAS MIR155 MIR21
MKS1 MYO5B NR1H3 PKHD1 PLAGL1 PTGS2 SLC4A2 SMAD4 SOX17 TGFB1 TMEM67 VPS33B
